RHOJ (Homo sapiens): relations recorded in MSigDB transcription factor motif sets

RHOJ has its expression controlled by ATF3; DDIT3; ELK1; ETS2; KLF12; MEIS1; NF1; POU3F1; POU3F2; SPI1; SRF; STAT4; STAT6; YY1.